Organism: Mus musculus
Source: miEAA, miRBase Seed family mature

microRNAs (1):
mmu-miR-224-3p

microRNA set: AAUGGUG
